# NCI-H2291

Organism: Homo sapiens
Source: Enrichr library DepMap CRISPR GeneDependency CellLines 2023
Set type: genes whose CRISPR knockout reduces the fitness of a cancer cell line
Resource: https://depmap.org/

Genes (260):
JMJD6, SCP2, TTC7A, RGPD4, VPS52, HCN2, PITRM1, RHBDF1, NDUFA9, PPP6R3, VCL, DHX35, PEX13, ATXN10, MSL1, DRAP1, NME2, DPY19L2, GET1, FOXO3, WBP4, PSTK, MTRF1L, UBE2V1, PEX6,
RALGAPA1, KIF14, CAD, BTAF1, ARHGEF5, RGP1, PAN2, PARD3, MIX23, UBA6, ZNF285, AGAP9, GSDMA, RND1, POLQ, MRPS35, PTMS, SURF4, GLUL, HECTD1, CENPX, UFL1, NSUN4, HOXD9, PRDM10,
ZNF468, FOXM1, TIPARP, ACOX1, GMNN, FOXN4, CORO1C, HSPA13, SLC2A1, NDUFS2, UBE2H, DUXA, COXFA4, LGALS9B, ALG10B, CNOT2, SLC3A2, EAF1, PYM1, TLN1, PSMF1, PEX26, UVRAG, PEX1, MRPS27,
NCOA4, MICB, SCAF1, ANKRD17, TRAPPC13, ARHGAP5, INHBE, ASPM, BCAP31, CEPT1, VPS16, YME1L1, NDE1, CNIH4, PPP2R5E, RAD51B, CHST8, KATNB1, VPS36, KRTAP19-3, RSRC2, IDH3A, MAEA, SH3BGRL3, DRG1,
VEZT, SOX10, SPECC1L, TMEM230, USP18, PLEKHM1, CYB5R4, OR5L2, KCTD10, COX6B1, KIFBP, GOLGA6L6, OR4D2, RNH1, MPRIP, TOR2A, CALM2, ACSL3, NDUFA8, GOLGA6B, ITGB5, BRD2, TMEM276, CATSPER1, PRRC2A,
PPARGC1B, TBC1D28, EMC4, BAP1, GOLGA8N, PEX2, UBIAD1, JAZF1, LRRC15, B3GNT4, PDS5A, NACA2, E2F1, SPIC, CAND1, CA5A, TTLL5, UBE2O, USP1, TIPRL, STAMBP, RFWD3, WDR26, UBA5, KRTAP4-9,
UFM1, MZT2A, AQP7, PRUNE1, KRT33A, DDRGK1, LCE3C, CD2BP2, OR7G2, PARS2, HEXIM1, NCOA6, PBX2, TACC3, LENG8, JUN, VPS4B, ZNF322, GPATCH1, CSDE1, METTL15, HNRNPA1, FAF2, USP17L10, KLF16,
RAB7A, ZNF284, WDR48, ACACA, ASCC3, TEPSIN, HAPLN2, HMGN1, LCN10, PPP6C, CXCL1, CIT, BIRC6, MBTPS2, ARID2, SSBP3, NAA40, KIAA1143, ITGAV, ACSL4, OR6C6, CUL4B, GPX8, TAFAZZIN, PEX10,
UMPS, ANAPC13, XRCC2, NFKBIE, PIGU, OR1E2, CAMLG, UBE2S, ARL8B, CIZ1, LCE1B, SPNS1, GOLGA6D, UBE2G2, LENG1, FOSL1, HSD17B4, GPI, COG6, PRPF39, RAB6A, KMT2B, TROAP, PDCL3, CNOT7,
PARD6B, ABCD1, CNN2, TUBB4B, ZC3H13, SEC23A, ARF6, COIL, FIS1, KRAS, ABRAXAS1, SEPHS2, TRAPPC2L, FAM229A, LMNA, NIBAN2, SPATA31A7, SHOC2, FERMT2, VPS4A, UBB, TAF13, H2AC8, MUS81, GLMN,
WWTR1, GJA3, BBLN, WDR38, SLC26A11, RANBP1, EPOP, ARHGAP29, EXT1, RBM5
